Phenotype: normal phosphorylation of RNA polymerase II C-terminal domain serine 2 residues during vegetative growth
Species: Schizosaccharomyces pombe
Database: PomBase single-locus phenotype annotations
Description: A cellular process phenotype observed in the vegetative growth phase of the life cycle in which the phosphorylation of the serine residue at position 2 within one or more copies of the heptapeptide repeat (YSPTSPS) of the C-terminal domain of RNA polymerase II normal (i.e. indistinguishable from wild type).
Identifier: FYPO:0007535
Synonyms: normal phosphorylation of RNA polymerase II CTD serine 2 residues during vegetative growth
Parent terms: is a normal protein phosphorylation during vegetative growth

Genes whose perturbation gives this phenotype (2):
- pin1 (peptidyl-prolyl cis-trans isomerase Pin1): pin1delta (deletion, Western blot assay) PMID:32282918
- sds21 (serine/threonine protein phosphatase PP1 catalytic subunit Sds21): sds21delta (deletion, Western blot assay) PMID:30282034
